regulation of terminal button organization (GO:2000331)
Homo sapiens, miEAA, GO Annotations indirect mature

microRNAs (46):
hsa-miR-6763-5p hsa-miR-25-5p hsa-miR-493-3p hsa-miR-5589-5p hsa-miR-3689d hsa-miR-4667-5p hsa-miR-6893-5p hsa-miR-499a-3p hsa-miR-658 hsa-miR-15b-5p hsa-miR-1203 hsa-miR-6790-5p hsa-miR-6733-5p hsa-miR-342-3p hsa-miR-6825-5p hsa-miR-1827 hsa-miR-5680 hsa-miR-27a-3p hsa-miR-302f hsa-miR-4658 hsa-miR-6808-5p hsa-miR-3150a-3p hsa-miR-4669 hsa-miR-1343-5p hsa-miR-6851-5p
hsa-miR-590-3p hsa-miR-7158-3p hsa-miR-203b-3p hsa-miR-940 hsa-miR-574-5p hsa-miR-3153 hsa-miR-3175 hsa-miR-499b-3p hsa-miR-4722-5p hsa-miR-24-3p hsa-miR-4731-5p hsa-miR-219b-3p hsa-miR-4768-3p hsa-miR-4700-5p hsa-miR-6739-5p hsa-miR-8089 hsa-miR-939-5p hsa-miR-4649-3p hsa-miR-3140-5p hsa-miR-3659 hsa-miR-4668-5p
